Relations of Homo sapiens RAB22A in curated interaction databases, through Pathway Commons

RAB22A interacts with AKAP1 (BioGRID) [PMID 34079125]; ALS2CL (IntAct/BioGRID) [PMID 32296183]; APPL1 (IntAct) [PMID 17581628]; APPL2 (IntAct/BioGRID/HPRD) [PMID 16189514, 25416956, 31515488, 32296183]; ATP6V1A (IntAct) [PMID 21674799]; ATP6V1B1 (BioGRID) [PMID 21674799]; EEA1 (IntAct/BioGRID/HPRD) [PMID 11870209]; ELAVL1 (BioGRID) [PMID 19322201]; ESR1 (IntAct/BioGRID) [PMID 31527615]; GDI1 (IntAct/BioGRID) [PMID 28514442, 33961781, 35271311]; GDI2 (BioGRID) [PMID 35271311]; LAMP3 (BioGRID) [PMID 34079125]; MAPT (IntAct) [PMID 35063084]; NPC1 (BioGRID) [PMID 33144569]; RAB31 (IntAct/BioGRID) [PMID 26186194, 28514442, 33961781]; RAB3GAP1 (BioGRID) [PMID 16923123]; RAB5A (BioGRID) [PMID 19759177]; RAB5C (IntAct/BioGRID) [PMID 25114243, 34079125]; RAB7A (BioGRID) [PMID 10329441]; RABAC1 (HPRD) [PMID 10329441]; RABGEF1 (BioGRID) [PMID 19759177]; RBSN (BioGRID) [PMID 16034420]; SMURF2 (BIND/HPRD) [PMID 15761153].